MP_PLACENTA_HEMORRHAGE
Mus musculus, MSigDB 2026.2.Mm, Mammalian Phenotype Ontology

presence of bleeding in the placenta

Exact source: MP:0030975

Members (20):
- Abca1 (ATP-binding cassette, sub-family A member 1)
- Adgrg6 (adhesion G protein-coupled receptor G6)
- Arnt (aryl hydrocarbon receptor nuclear translocator)
- Atp11a (ATPase, class VI, type 11A)
- Baiap2 (brain-specific angiogenesis inhibitor 1-associated protein 2)
- Cert1 (ceramide transporter 1)
- Cfap53 (cilia and flagella associated protein 53)
- Colgalt1 (collagen beta(1-O)galactosyltransferase 1)
- Fryl (FRY like transcription coactivator)
- Kifbp (kinesin family binding protein)
- Nek9 (NIMA (never in mitosis gene a)-related expressed kinase 9)
- Psph (phosphoserine phosphatase)
- Pth1r (parathyroid hormone 1 receptor)
- Rpgrip1l (Rpgrip1-like)
- Slc25a20 (solute carrier family 25 (mitochondrial carnitine/acylcarnitine translocase), member 20)
- Stk11 (serine/threonine kinase 11)
- Tbp (TATA box binding protein)
- Traf2 (TNF receptor-associated factor 2)
- Vhl (von Hippel-Lindau tumor suppressor)
- Vps4b (vacuolar protein sorting 4B)
